ESRRG (estrogen related receptor gamma)
Homo sapiens, ChEA3 tissue library, lymphatic

Content: genes co-expressed with the factor in samples of this tissue

Co-expressed genes (300):
AC004022.8, SOD2P1, GRXCR1, ATOH1, REXO1L6P, CUL4AP1, FAM166AP2, AKIRIN1P1, RP11-311D14.1, RP11-272P10.3, SAGE2P, YPEL5P3, VN1R69P, UNCX, ZNF859P, RP11-447H19.2, C2orf69P3, VTI1BP4, OR4C13, CTC-575C13.4, MTND5P8, DYNLL1P1, SALL3, RP11-321E2.8, RP11-321E2.9,
NEUROD4, UBE2V1P11, RP11-551G24.3, LUZP4, RP11-321E2.7, AL357140.1, MTND1P35, AC092568.1, SGO1P1, CRIPTOP2, AL356806.3, AC136352.2, SOX1, MTCO1P21, RP3-481A17.1, C18orf63, USH2A, OR4D9, RP11-65E22.2, CCER2, AK4P6, HMGB1P46, ADAM24P, XPOTP1, AC104131.1,
RP11-568G20.2, RP1-136J15.5, RP11-713C19.2, OSBPL9P2, RP11-656G20.1, OR7C1, CBLL2, KCTD9P3, RP5-837M10.1, SEZ6L, PAICSP4, RP11-560B16.5, EZH2P1, RP1-203P18.1, RP11-552O4.2, CEACAMP11, POU4F2, AP000361.2, MTND3P22, SHC1P1, GAPDHP24, SPATA46, KCND2, RP11-249L21.4, KCNJ18,
ZNF536, RPL18AP15, RP11-25J3.2, BARHL1, CLK2P1, CICP9, CDK5R2, POU1F1, PTTG3P, CELF3, ZMAT4, IRX2, PSAPL1, AC009948.7, ZNF479, SHISAL2B, FAM90A17, RAX, TFAP2B, RAC1P4, RPS3AP39, SPMAP2, SNRPD2P1, SLC31A1P1, RP11-666O2.4,
KCNMB3P1, ACTL6B, BRAFP1, DNAJB3P, RP11-234A1.1, SKA2P1, KRT18P20, RP6-159A1.2, RP4-792G4.3, BCRP7, CTC-441N14.4, RBFOX1, ELOA3BP, RP11-211A18.2, RP11-301G23.1, THAP12P1, HNRNPH1P3, MTCO3P43, DUX4L32, RP11-697H10.1, AC016734.2, SLITRK1, AC005477.1, RP11-20I20.1, POLR3DP1,
SINHCAFP2, LRTM2, USH1G, RP4-614C10.1, ASIC4, PCDH8, RP13-492C18.2, PKIB, RP11-160C18.2, YWHAEP5, RP1-4G17.5, TMEM25, PRDX1P1, CHST9, MSI1, RP13-638C3.6, PCDHB18P, PANX3, TCP10L3, HEPACAM2, CHCHD2P6, NACA2, ADAM11, ISL1, SSX9P,
FDPSP2, ZIM2, TTLL8, RPS3AP34, EIF4BP2, TPI1P1, PCNPP5, CEACAMP10, CNPY1, INSM1, CD164L2, HNRNPCP6, SLC47A2, BEST2, RP1-179P9.3, RP1-99E18.2, PBOV1, ELAVL3, KLHL10, SLC13A1, BCO1, PSG6, SYT8, HMGB1P11, SEMA3E,
KRT36, PCLO, FCN2, YWHAZP4, AQP10, CYCSP48, RP11-475E11.9, CYP2D8P, LDHAL6FP, ZNF676, RP11-404F10.6, SLC8A2, RCOR2, TAC3, RPL7P11, AHCYP4, RP11-240E2.2, ATRNL1, LMOD2, CRHR2, SPHAR, RP11-101E3.5, PHB1P5, AC021106.1, TMEM253,
IGFBPL1, MTATP6P26, DPY19L2P1, NANOGP1, CFAP61, DPP10, FEM1A, RP11-529F4.1, MSH4, RPS2P48, CNTNAP5, YBX1P1, POU5F1P4, NPM1P35, MC2R, ELAVL4, GRM8, NRXN1, ATP2B3, SPDYE7P, HMGN2P3, DBF4P1, RP11-79L9.2, REPS1, STK32A,
CHEK2P2, PTPRQ, NOTUM, KCNQ2, ZPR1P1, KCNH7, ALLC, RP11-886H22.1, ATF4P3, RGS8, AC104057.1, NHLH1, TTL, C12orf56, RPH3A, SERINC4, YWHAZP2, CCDC187, DPPA4, MYO15A, RRM2P3, KCNB2, SHC3, KCNH6, RP11-369K16.1,
KLF2P4, DLX4, PSG9, TMEM215, SPATA2P1, DACH1, RP11-488L18.1, ACAN, HTR1F, AC145141.1, PDIA2, POU3F2, NUFIP1P1, HNRNPA1P15, SSXP10, RP11-360O19.5, ASB11, ACRV1, PSG1, SRRM3, UNC79, PCDHB12, CAVIN4, AC234582.1, ADGRA1,
SMIM18, PCSK2, TUBB8, CCNL1, MCOLN3, RP11-522B15.6, VWC2, TRIM45, MYT1L, AC000095.9, COL22A1, MS4A5, TMEM240, ADCYAP1, RP11-110J1.2, AQP4, SPTBN4, LINC03042, CPNE6, RP11-20I23.1, CSRNP3, TEKT2, RP11-389C8.1, CELSR2, HINT3
